Organism: Homo sapiens
Source: Harmonizome dataset Allen Brain Atlas Adult Human Brain Tissue Gene Expression Profiles
Set type: tissue
Association: gene-tissue associations by differential expression of gene across tissues
Measurement: gene expression by microarray

High expression (40):
MSL3B, ZNF575, ARG1, ZNF689, ADTRP, FKBP8, PPP1R26, SPATA31C1, CHIT1, CD244, BCL2L2, TNPO2, TNNT3, POLR3A, GNB1, RASA4CP, RNF38, PGAM1, TNFRSF4, OR2A5, TMEM132A, EXTL3, FAM171A2, DUSP3, TMEM200C,
EPN1, BRD4, NPM3, PKD2L1, LRCOL1, SLC22A10, ARHGAP20, GGN, PRTN3, TLN2, SNAI3-AS1, RNF121, TNFRSF11A, P2RX5, ALPL

Low expression (100):
- SBDSP1 (SBDS pseudogene 1)
- GOLGA2P11 (GOLGA2 pseudogene 11)
- FRA10AC1 (FRA10A associated CGG repeat 1)
- AOC3 (amine oxidase copper containing 3)
- CHRNA5 (cholinergic receptor nicotinic alpha 5 subunit)
- SEL1L (SEL1L adaptor subunit of SYVN1 ubiquitin ligase)
- HCP5 (HLA complex P5)
- PLBD1 (phospholipase B domain containing 1)
- ECM2 (extracellular matrix protein 2)
- FSD2 (fibronectin type III and SPRY domain containing 2)
- ZNF107 (zinc finger protein 107)
- SON (SON DNA and RNA binding protein)
- ZNF295-AS1 (ZNF295 antisense RNA 1)
- IFRD1 (interferon related developmental regulator 1)
- HLA-DQA1 (major histocompatibility complex, class II, DQ alpha 1)
- CLIC6 (CLIC family member 6)
- TFAMP1 (transcription factor A, mitochondrial pseudogene 1)
- SPPL2C (signal peptide peptidase like 2C)
- EEF2K (eukaryotic elongation factor 2 kinase)
- CREB3L4 (cAMP responsive element binding protein 3 like 4)
- SNAPC1 (small nuclear RNA activating complex polypeptide 1)
- C9orf85 (chromosome 9 open reading frame 85)
- ZNF137P (zinc finger protein 137, pseudogene)
- FOXR1 (forkhead box R1)
- CT55 (cancer/testis antigen 55)
- NME8 (NME/NM23 family member 8)
- NBR1 (NBR1 autophagy cargo receptor)
- NSA2 (NSA2 ribosome biogenesis factor)
- HFM1 (helicase for meiosis 1)
- ZNF443 (zinc finger protein 443)
- LRIT2 (leucine rich repeat, Ig-like and transmembrane domains 2)
- ODR4 (odr-4 GPCR localization factor homolog)
- ARHGAP19 (Rho GTPase activating protein 19)
- DDX52 (DExD-box helicase 52)
- PHC1 (polyhomeotic homolog 1)
- PLA2G4E (phospholipase A2 group IVE)
- SGCE (sarcoglycan epsilon)
- HSPA6 (heat shock protein family A (Hsp70) member 6)
- SBSPON (somatomedin B and thrombospondin type 1 domain containing)
- AFDN-DT (AFDN divergent transcript)
- RWDD4 (RWD domain containing 4)
- HLA-DPA1 (major histocompatibility complex, class II, DP alpha 1)
- ETFBKMT (electron transfer flavoprotein subunit beta lysine methyltransferase)
- CARINH (colitis associated IRF1 antisense regulator of intestinal homeostasis)
- SUZ12 (SUZ12 polycomb repressive complex 2 subunit)
- PDCD4 (programmed cell death 4)
- FAIM (Fas apoptotic inhibitory molecule)
- MIR4453HG (MIR4453 host gene)
- ANG (angiogenin)
- ASCC2 (activating signal cointegrator 1 complex subunit 2)
- TTC32 (tetratricopeptide repeat domain 32)
- ARHGEF19 (Rho guanine nucleotide exchange factor 19)
- NBPF1 (NBPF member 1)
- IL6 (interleukin 6)
- SOCS6 (suppressor of cytokine signaling 6)
- PRRC1 (proline rich coiled-coil 1)
- CYP24A1 (cytochrome P450 family 24 subfamily A member 1)
- FMO2 (flavin containing dimethylaniline monoxygenase 2)
- NPM1 (nucleophosmin 1)
- NBPF7P (NBPF member 7, pseudogene)
- SWSAP1 (SWIM-type zinc finger 7 associated protein 1)
- ZNF649 (zinc finger protein 649)
- TMED7 (transmembrane p24 trafficking protein 7)
- HLA-L (major histocompatibility complex, class I, L (pseudogene))
- CCL18 (C-C motif chemokine ligand 18)
- TPH1 (tryptophan hydroxylase 1)
- TBC1D15 (TBC1 domain family member 15)
- KIF2C (kinesin family member 2C)
- BAGE (B melanoma antigen)
- OR8S1 (olfactory receptor family 8 subfamily S member 1)
- STXBP3 (syntaxin binding protein 3)
- HLA-DRA (major histocompatibility complex, class II, DR alpha)
- TLR2 (toll like receptor 2)
- HLA-DMB (major histocompatibility complex, class II, DM beta)
- LILRA4 (leukocyte immunoglobulin like receptor A4)
- HAND2 (heart and neural crest derivatives expressed 2)
- MS4A4A (membrane spanning 4-domains A4A)
- AK9 (adenylate kinase 9)
- ZNF20 (zinc finger protein 20)
- HPS3 (HPS3 biogenesis of lysosomal organelles complex 2 subunit 1)
- ZBTB1 (zinc finger and BTB domain containing 1)
- RPS27L (ribosomal protein S27 like)
- ARL13B (ARF like GTPase 13B)
- CYB5R4 (cytochrome b5 reductase 4)
- LINC02381 (long independently transcribed non-coding RNA 2381)
- TMCO1 (transmembrane and coiled-coil domains 1)
- OLFML3 (olfactomedin like 3)
- TEX46 (testis expressed 46)
- ZIC1 (Zic family zinc finger 1)
- DPF2 (double PHD fingers 2)
- HLA-DPB1 (major histocompatibility complex, class II, DP beta 1)
- CENPQ (centromere protein Q)
- KCNMB1 (potassium calcium-activated channel subfamily M regulatory beta subunit 1)
- ITGB2 (integrin subunit beta 2)
- TAGAP (T cell activation RhoGTPase activating protein)
- F9 (coagulation factor IX)
- MAB21L2 (mab-21 like 2)
- HYAL2 (hyaluronidase 2)
- MS4A6A (membrane spanning 4-domains A6A)
- DDX11 (DEAD/H-box helicase 11)

Set: middle temporal gyrus, right, superior bank of gyrus
